Organism: Homo sapiens
Source: Enrichr library Jensen TISSUES
Set type: genes or proteins expressed in a tissue or cell type
Resource: http://tissues.jensenlab.org/

Genes (34):
ADAM15 ATOH8 BCL2A1 BUB1B CETN2 CUX1 DIO2 ELOA ENG ENTPD1 FGFR1 FLT1 GP1BB IFT74 ITGBL1 KDR LRP8 MYLK NCF1 NOS3 PHLDA2 PLAT PPP1CB PPP2R5C PRSS23
RPL14 SLC12A6 TCF15 TDP2 TNFAIP8 TNFSF15 TNFSF18 VAMP1 ZYX

Gene set: Umbilical_vein
